Relations of Homo sapiens JCAD in curated interaction databases, through Pathway Commons

JCAD interacts with ACTB (BioGRID) [PMID 34079125]; AFDN (BioGRID) [PMID 34079125]; AMOT (BioGRID) [PMID 34079125]; BICD1 (BioGRID) [PMID 28718761]; CAMKV (IntAct/BioGRID) [PMID 32707033, 33961781]; CDC14A (IntAct/BioGRID) [PMID 27880917]; CDH1 (BioGRID) [PMID 25468996]; CEP135 (BioGRID) [PMID 34079125]; CTNNA1 (BioGRID) [PMID 34079125]; CTNNB1 (BioGRID) [PMID 34079125]; CXADR (BioGRID) [PMID 34079125]; DYNLL2 (BioGRID) [PMID 33961781]; DYRK1A (IntAct/BioGRID) [PMID 30773093, 35914814]; EGLN3 (IntAct/BioGRID) [PMID 26972000]; GBA1 (BioGRID) [PMID 34644545]; GLDC (BioGRID) [PMID 34244482]; LATS1 (BioGRID) [PMID 34079125]; LATS2 (BioGRID) [PMID 24255178, 28775168]; MCM7 (IntAct) [PMID 23764002]; NCKIPSD (IntAct) [PMID 35016035]; NR3C1 (BioGRID) [PMID 31182584]; OCLN (BioGRID) [PMID 34079125]; PARD3 (BioGRID) [PMID 34079125]; PKHD1 (BioGRID) [PMID 34079125]; RNF2 (BioGRID) [PMID 24457600].
JCAD interacts with SFN (IntAct/BioGRID) [PMID 36931259]; SYNE3 (BioGRID) [PMID 34079125]; TJP1 (BioGRID) [PMID 34079125]; TJP2 (BioGRID) [PMID 34079125]; VIRMA (BioGRID) [PMID 29507755]; WDR82 (BioGRID) [PMID 37689310]; YAP1 (IntAct/BioGRID) [PMID 35044719]; YWHAE (IntAct/BioGRID) [PMID 36931259]; YWHAG (IntAct/BioGRID) [PMID 36931259]; YWHAH (IntAct/BioGRID) [PMID 36931259]; YWHAQ (IntAct/BioGRID) [PMID 36931259]; YWHAZ (BioGRID) [PMID 36931259].